DisGeNET Gene-Disease Associations
Organism: Homo sapiens
Source: Harmonizome
Gene-disease associations sourced from curated repositories, GWAS catalogues, animal models and the scientific literature

## Weaver-Like Syndrome
Genes: EED, EZH2, SUZ12

## Beta-Ureidopropionase Deficiency
Beta-ureidopropionase deficiency is a very rare pyrimidine metabolism disorder described in fewer than 10 patients to date with an extremely wide clinical picture ranging from asymptomatic cases to neurological (epilepsy, autism) and developmental disorders (urogenital, colorectal). (Orphanet Rare Disease Ontology, Orphanet_65287)
Genes: UPB1

## Hypertrophic Rhinitis
Genes: ADAM10

## Metaphyseal Dysplasia With Maxillary Hypoplasia And Brachydactyly
Genes: RUNX2

## Deficiency Of Aromatic-L-Amino-Acid Decarboxylase
Genes: DDC, FIGNL1, MAOB, OMD, PLPBP, PTS

## Antral Carcinoma
Genes: MDM2, TP53

## Cystoid Macular Retinal Degeneration
Genes: BEST1, NR2E3, PEX1

## Metacarpophalangeal Synostosis
Fusion of a metacarpal bone with the proximal phalanx of the finger distal to it across the corresponding metacarpophalangeal joint. (Human Phenotype Ontology, HP_0005880)
Genes: GDF5, NOG

## Polymicrogyria, Bilateral Temporooccipital
Genes: FIG4

## Glanders And Melioidosis
Genes: PDE7A, PRMT1, SLC46A1

## Neonatal Maladjustment Syndrome
Genes: KCNE3, LRRK2

## Pericardial Constriction With Growth Failure
Genes: TRIM37

## Histiocytic Leukemia
Genes: CEBPB

## Sucrase Deficiency
Genes: SI

## Cocoon Syndrome
Genes: CHUK, IRF6, RIPK4

## Hypouricemia
An abnormally low level of uric acid in the blood. (Human Phenotype Ontology, HP_0003537)
Genes: SLC2A6, SLC2A9

## Morbid Obesity And Spermatogenic Failure
Genes: CEP19, PIGX

## Cellulitis Superficial
Genes: TUBE1

## Periodic Paralysis With Transient Compartment-Like Syndrome
Genes: CACNA1S

## Mixed Hyperlipidemia (Disorder)
Genes: APOE, CETP, CHIT1, PPARA, SMPD1, USF1

## Paraneoplastic Retinopathy
Genes: TRPM1

## Campylobacter Infection
Genes: CDT1, IL10, MSH3, SPINK1, SUMF2

## Fulminant Wilson'S Disease
Genes: BSCL2, CP, GPT

## Genital Tuberculosis
Genes: HSPD1

## Sacral Defect And Anterior Sacral Meningocele
Genes: PCSK5, VANGL1

## Synpolydactyly
Genes: FBLN1, HOXD13

## Drug-Induced Immune Hemolytic Anemia
Genes: EMP1

## Xmrv Infection
Genes: ACP3, CCR1, CCR2, RNASEL, XPR1

## Congenital Methemoglobinemia
Genes: CYB5A, CYB5R3, DECR1, DLD, HBB, HBG2

## Stapes Fixation
Genes: CD46, NOG, POU3F4

